multicellular organism development (GO:0007275)
Rattus norvegicus, miEAA, GO Annotations indirect mature

microRNAs (6):
- rno-miR-193b-3p
- rno-miR-214-3p
- rno-miR-320-3p
- rno-miR-34a-3p
- rno-miR-34a-5p
- rno-miR-378a-3p
